TLCD3B (Homo sapiens): relations recorded in curated interaction databases

TLCD3B interacts with RTKN (BioGRID) [PMID 33961781]; ZFP36L2 (BioGRID) [PMID 29449217].